Organism: Candida parapsilosis CDC317
Source: Gene Ontology annotations
Aspect: molecular function
Evidence codes: IEA electronic annotation

Genes annotated directly (1):
- PIF1: enables, IEA

GO term: 5'-3' DNA helicase activity
Unwinding a DNA helix in the 5' to 3' direction, driven by ATP hydrolysis.
Identifier: GO:0043139
Synonyms: 5' to 3' DNA helicase activity; ATP-dependent 5' to 3' DNA helicase activity; ATP-dependent 5'-3' DNA helicase activity
Parent terms: is a DNA helicase activity
